Phenotype: neuron migration variant
Species: Caenorhabditis elegans
Database: WormBase phenotype annotations
Description: Any variation in the normal orderly movement of neurons from one site to another compared to control.
Identifier: WBPhenotype:0001140
Parent terms: is a cell migration variant; is a neuron development variant
Child terms with annotated genes: Q neuroblast lineage migration variant (69); anterior neuron migration defective (43); posterior neuron migration variant (19)

Genes whose perturbation gives this phenotype (20):
- mir-79 (ncRNA): (allele) WBPaper00044200
- unc-6 (Netrin unc-6): (allele) WB:WBVar00241579
- vpr-1 (Major sperm protein): (allele) WBPaper00031951
- rac-2 (Ras-related protein rac-2): (RNAi) WBPaper00026842
- skn-1 (BZIP domain-containing protein;Protein skinhead-1): (allele) WBPaper00051176
- mig-14 (Protein wntless homolog): (allele) WB:WBVar00089206
- nid-1 (Nidogen): (RNAi) WBPaper00003979
- vab-1 (Ephrin receptor 1): (allele) WBPaper00031951
- slt-1 (Slit homolog 1 protein): (allele) WBPaper00050480
- mig-10 (Abnormal cell migration protein 10): (allele) WB:WBVar00054402
- C12C8.6 (ncRNA): (allele) WBPaper00044200
- 21ur-7314 (ncRNA): (allele) WBPaper00038522
- sax-3 (Protein sax-3): (allele) WBPaper00050480
- 21ur-15162 (ncRNA): (allele) WBPaper00038522
- sfrp-1 (NTR domain-containing protein;Secreted frizzled-related protein 1;Secreted frizzled-related protein 5-like): (allele) WBPaper00038522
- vem-1 (Protein vem-1): (RNAi) WBPaper00024484
- vang-1 (Vang-like protein): (RNAi) WBPaper00055870
- tbx-2 (T-box protein 2): (allele) WBPaper00031910
- nfm-1 (FERM domain-containing protein): (allele) WBPaper00050480
- vps-35 (Vacuolar protein sorting-associated protein 35): (allele) WBPaper00038522

Further genes annotated to more specific terms (88):
- W03C9.5 (PTK2)
- unc-73 (CRAL-TRIO domain-containing protein;DH domain-containing protein;Rho guanine nucleotide exchange factor 26;Triple functional domain protein)
- ddx-17 (RNA helicase)
- egc-3 (E Granule Component)
- egl-43 (Zinc finger protein egl-43)
- madd-2 (E3 ubiquitin-protein ligase TRIM9)
- dpy-23 (AP-2 complex subunit mu)
- cam-1 (Tyrosine-protein kinase receptor cam-1)
- lin-17 (Frizzled-4)
- apc-11 (Anaphase-promoting complex subunit 11)
- snx-1 (PX domain-containing protein)
- ham-1 (Stork-head box protein ham-1)
- dpy-19 (C-mannosyltransferase dpy-19)
- dpy-17 (Cuticle collagen dpy-17)
- pst-1 (Adenosine 3'-phospho 5'-phosphosulfate transporter 1)
- rab-7 (Ras-related protein Rab-7a)
- vab-15 (Homeobox protein vab-15)
- ceh-10 (Homeobox protein ceh-10)
- hch-1 (Zinc metalloproteinase nas-34)
- egl-46 (Transcription factor egl-46)
- hst-2 (Heparan sulfate 2-O-sulfotransferase hst-2)
- egl-44 (TEA domain-containing protein;Transcription enhancer factor-like protein egl-44)
- larp-1 (La-related protein 1)
- unc-39 (Homeobox protein unc-39)
- bec-1 (Beclin homolog)
- mig-2 (Ras-related C3 botulinum toxin substrate 1;Signal recognition particle protein)
- unc-108 (Ras-related protein Rab-2)
- bar-1 (Beta-catenin/armadillo-related protein 1)
- tlp-1 (Zinc finger protein tlp-1)
- ham-3 (SWI/SNF chromatin-remodeling accessory subunit 1)
- R07B1.20 (ncRNA)
- mtm-1 (Phosphatidylinositol-3,5-bisphosphate 3-phosphatase mtm-1)
- rab-8 (Ras-related protein Rab-8A)
- vps-29 (Vacuolar protein sorting-associated protein 29)
- mig-15 (Serine/threonine-protein kinase mig-15)
- vps-34 (Phosphatidylinositol 3-kinase catalytic subunit type 3)
- T16H12.9 (uncharacterized protein)
- mom-5 (Protein mom-5)
- dpy-14 (Nematode cuticle collagen N-terminal domain-containing protein)
- dnc-1 (Dynactin subunit 1;Dynein associated protein domain-containing protein)
- cwn-2 (Protein Wnt-2)
- snx-3 (Sorting nexin-3)
- marc-2 (RING-CH-type domain-containing protein)
- cfz-2 (Frizzled-2)
- mig-12
- ptp-3 (Tyrosine-protein phosphatase Lar-like;protein-tyrosine-phosphatase)
- rab-14 (Ras-related protein Rab-14)
- pdi-1 (Protein disulfide-isomerase 1)
- unc-71 (Disintegrin and metalloproteinase domain-containing protein unc-71)
- mtm-3 (Phosphatidylinositol-3,5-bisphosphate 3-phosphatase MTMR3)
- homt-1 (Alpha N-terminal protein methyltransferase 1)
- cwn-1 (Protein Wnt-1)
- F55A8.7
- rab-11.1 (Ras-related protein rab-11.1)
- T23G4.128
- unc-40 (Netrin receptor unc-40)
- hse-5 (D-glucuronyl C5-epimerase)
- mig-5 (Segment polarity protein dishevelled homolog mig-5)
- lin-44 (Abnormal cell lineage protein 44)
- sma-1 (Spectrin beta chain)
- eel-1 (HECT-type E3 ubiquitin transferase)
- pop-1 (Protein pop-1)
- spat-3 (E3 ubiquitin-protein ligase RING2 homolog spat-3)
- ham-2 (Zinc finger protein ham-2)
- C08C3.7 (ncRNA)
- vps-15 (non-specific serine/threonine protein kinase)
- mml-1 (BHLH domain-containing protein;Protein WBSCR14 homolog)
- R06B9.7
- vps-26 (Vacuolar protein sorting-associated protein 26)
- rab-39 (Ras-related protein rab-39)
- vps-41 (Vacuolar protein sorting-associated protein 41 homolog)
- vab-8 (Kinesin-like protein vab-8)
- egl-20 (Protein Wnt)
- mig-13 (Abnormal cell migration protein 13)
- mig-21 (Abnormal cell migration protein 21)
- egl-18 (Putative transcription factor egl-18)
- qid-6
- pry-1 (Axin-like protein pry-1)
- mab-5 (Homeobox protein mab-5)
- nck-1 (NCK (Non-Catalytic region of tyrosine Kinase) adaptor protein family)
- catp-8 (putative manganese-transporting ATPase catp-8)
- rab-35 (Ras-related protein Rab-35)
- sdn-1 (Syndecan;putative syndecan)
- egl-27 (Egg-laying defective protein 27;GATA-type domain-containing protein)
- ced-10 (Ras-related protein ced-10)
- egl-5 (Homeobox protein egl-5)
- mig-1 (Frizzled-4)
- C37A5.11 (Very-long-chain 3-oxoacyl-CoA synthase)
